# von Willebrand's disease 2

Organism: Rattus norvegicus
Source: Rat Genome Database disease ontology annotations
Evidence codes: ISO sequence orthology; ISS sequence or structural similarity

A von Willebrand's disease characterized by qualitative but not quantitative abnormalities of the VWF protein that has material basis in mutation in the VWF gene which maps to chromosome 12p13.

Genes annotated directly (3):
- F8 (coagulation factor VIII): ISO PMID:16409463
- Itga2 (integrin subunit alpha 2): severity, ISO PMID:16409463
- Vwf (von Willebrand factor): ISO from CTD; ISO from OMIM; ISO from ClinVar PMID:10777573; 6 more | treatment, ISO PMID:20589313

Shown not to apply (1):
- Itga2b (integrin subunit alpha 2b): no association, ISO PMID:16409463

Identifier: DOID:0060574
Synonyms: type IIA von Willebrand disease; Type IIB von Willebrand Disease; Type IIM von Willebrand Disease; Type IIN von Willebrand Disease; Type II von Willebrand Disease; Von Willebrand disease II
Parent terms: is a von Willebrand's disease
